Viral_Delpuech02_38genes
Homo sapiens, GeneSigDB

Table 3 Genes specifically regulated in HBV- or HCV-related HCCs* *Genes specifically modified (chi^2 test) in more than 30% of the comparisons. **Genes modulated in more than 50% of the comparisons.

Tissue: Viral
Study organism: Human
Platform: RT-PCR
Source paper: PMID 11973655, Table31

Genes (35):
- HBA1 (hemoglobin subunit alpha 1)
- IL1RN (interleukin 1 receptor antagonist)
- FCGR3B (Fc gamma receptor IIIb)
- DHODH (dihydroorotate dehydrogenase (quinone))
- FCGRT (Fc gamma receptor and transporter)
- LITAF (lipopolysaccharide induced TNF factor)
- AKAP12 (A-kinase anchoring protein 12)
- ST6GAL1 (ST6 beta-galactoside alpha-2,6-sialyltransferase 1)
- TGFBI (transforming growth factor beta induced)
- NFKBIA (NFKB inhibitor alpha)
- AOX1 (aldehyde oxidase 1)
- SOCS2 (suppressor of cytokine signaling 2)
- MTHFD1 (methylenetetrahydrofolate dehydrogenase, cyclohydrolase and formyltetrahydrofolate synthetase 1)
- CDKN1A (cyclin dependent kinase inhibitor 1A)
- CD302 (CD302 molecule)
- CDC27 (cell division cycle 27)
- CD74 (CD74 molecule)
- ACY1 (aminoacylase 1)
- GNG10 (G protein subunit gamma 10)
- GADD45A (growth arrest and DNA damage inducible alpha)
- HGFAC (HGF activator)
- EGFR (epidermal growth factor receptor)
- PDGFA (platelet derived growth factor subunit A)
- MT3 (metallothionein 3)
- ITGB4 (integrin subunit beta 4)
- STAT3 (signal transducer and activator of transcription 3)
- ZFP36L1 (ZFP36 like 1 zinc finger CCCH-type)
- GRB2 (growth factor receptor bound protein 2)
- TYROBP (transmembrane immune signaling adaptor TYROBP)
- BHMT (betaine--homocysteine S-methyltransferase)
- INSIG1 (insulin induced gene 1)
- CKS2 (CDC28 protein kinase regulatory subunit 2)
- DSP (desmoplakin)
- CDA (cytidine deaminase)
- FCER1G (Fc epsilon receptor Ig)
